GO term: caveola neck
Species: Canis lupus familiaris
Database: Gene Ontology annotations
Description: A membrane microdomain that forms a necklace around the bulb (crater) of a caveola. Intramembrane particles are concentrated in this region and cytoskeletal components, including actin, are highly enriched in the area underlying it.
Identifier: GO:0099400
Parent terms: is a plasma membrane region; is a membrane microdomain; part of caveola
Aspect: cellular component
Evidence codes: IEA electronic annotation

Genes annotated directly (1):
- LRRK2 (leucine rich repeat kinase 2): located in, IEA
